Organism: Homo sapiens
Source: Enrichr library Virus-Host PPI P-HIPSTer 2020
Set type: human proteins that interact, or are predicted to interact, with a virus or viral protein
Resource: http://phipster.org/

Genes (59):
- ABLIM2 (actin binding LIM protein family member 2)
- ACP1 (acid phosphatase 1)
- ADAP1 (ArfGAP with dual PH domains 1)
- AGAP2 (ArfGAP with GTPase domain, ankyrin repeat and PH domain 2)
- AHCY (adenosylhomocysteinase)
- ARAP1 (ArfGAP with RhoGAP domain, ankyrin repeat and PH domain 1)
- ATP5F1B (ATP synthase F1 subunit beta)
- BRCA1 (BRCA1 DNA repair associated)
- CFTR (CF transmembrane conductance regulator)
- DSP (desmoplakin)
- EP300 (EP300 lysine acetyltransferase)
- GIT1 (GIT ArfGAP 1)
- GIT2 (GIT ArfGAP 2)
- GRB2 (growth factor receptor bound protein 2)
- HDAC1 (histone deacetylase 1)
- ISL2 (ISL LIM homeobox 2)
- LDB3 (LIM domain binding 3)
- LHX1 (LIM homeobox 1)
- LIMA1 (LIM domain and actin binding 1)
- LIMD1 (LIM domain containing 1)
- LIMD2 (LIM domain containing 2)
- LIMK1 (LIM domain kinase 1)
- LIMK2 (LIM domain kinase 2)
- LIMS1 (LIM zinc finger domain containing 1)
- LIMS2 (LIM zinc finger domain containing 2)
- LMO2 (LIM domain only 2)
- LMO7 (LIM domain 7)
- LPP (LIM domain containing preferred translocation partner in lipoma)
- NR4A3 (nuclear receptor subfamily 4 group A member 3)
- OVOL3 (ovo like zinc finger 3)
- PAICS (phosphoribosylaminoimidazole carboxylase and phosphoribosylaminoimidazolesuccinocarboxamide synthase)
- PDLIM5 (PDZ and LIM domain 5)
- PDLIM7 (PDZ and LIM domain 7)
- PKM (pyruvate kinase M1/2)
- PRICKLE1 (prickle planar cell polarity protein 1)
- PSMD4 (proteasome 26S subunit ubiquitin receptor, non-ATPase 4)
- PXN (paxillin)
- RB1 (RB transcriptional corepressor 1)
- RBL1 (RB transcriptional corepressor like 1)
- RBL2 (RB transcriptional corepressor like 2)
- SIRT1 (sirtuin 1)
- SMAD3 (SMAD family member 3)
- SMAP1 (small ArfGAP 1)
- SRC (SRC proto-oncogene, non-receptor tyrosine kinase)
- STAT1 (signal transducer and activator of transcription 1)
- STAT3 (signal transducer and activator of transcription 3)
- TAP2 (transporter 2, ATP binding cassette subfamily B member)
- TGFB1I1 (transforming growth factor beta 1 induced transcript 1)
- TK1 (thymidine kinase 1)
- TRIM28 (tripartite motif containing 28)
- UBE2D1 (ubiquitin conjugating enzyme E2 D1)
- UBE2J1 (ubiquitin conjugating enzyme E2 J1)
- UBE2L3 (ubiquitin conjugating enzyme E2 L3)
- VCAM1 (vascular cell adhesion molecule 1)
- VCP (valosin containing protein)
- ZNF185 (zinc finger protein 185 with LIM domain)
- ZNF358 (zinc finger protein 358)
- ZNF517 (zinc finger protein 517)
- ZNF593 (zinc finger protein 593)

Set: Yaba-like disease virus 66R protein (gene: 66R)
